Organism: Homo sapiens
Source: Enrichr library lncHUB lncRNA Co-Expression
Set type: genes whose expression correlates most with the named gene across public RNA-seq samples
Resource: https://amp.pharm.mssm.edu/lnchub/

Genes (100):
- H2AJ (H2A.J histone)
- ZNF66 (zinc finger protein 66)
- ZNF518A (zinc finger protein 518A)
- POU6F2 (POU class 6 homeobox 2)
- ACADL (acyl-CoA dehydrogenase long chain)
- RGS17 (regulator of G protein signaling 17)
- TBPL1 (TATA-box binding protein like 1)
- ZNF91 (zinc finger protein 91)
- H4C8 (H4 clustered histone 8)
- H2AC1 (H2A clustered histone 1)
- ZNF678 (zinc finger protein 678)
- RLN1 (relaxin 1)
- ANKRD61 (ankyrin repeat domain 61)
- GDF15 (growth differentiation factor 15)
- TTC6 (tetratricopeptide repeat domain 6)
- POU5F2 (POU domain class 5, transcription factor 2)
- LGSN (lengsin, lens protein with glutamine synthetase domain)
- TAS2R20 (taste 2 receptor member 20)
- DNAH14 (dynein axonemal heavy chain 14)
- ZNF724 (zinc finger protein 724)
- ZNF613 (zinc finger protein 613)
- SLC44A5 (solute carrier family 44 member 5)
- FAM174B (family with sequence similarity 174 member B)
- TAS2R19 (taste 2 receptor member 19)
- TAS2R50 (taste 2 receptor member 50)
- MIPOL1 (mirror-image polydactyly 1)
- FSCB (fibrous sheath CABYR binding protein)
- H2BC1 (H2B clustered histone 1)
- CNGB3 (cyclic nucleotide gated channel subunit beta 3)
- GJA9 (gap junction protein alpha 9)
- TAS2R13 (taste 2 receptor member 13)
- ZNG1A (Zn regulated GTPase metalloprotein activator 1A)
- FSIP2 (fibrous sheath interacting protein 2)
- BRAF (B-Raf proto-oncogene, serine/threonine kinase)
- LIMD1 (LIM domain containing 1)
- ZNF736 (zinc finger protein 736)
- GCNT7 (glucosaminyl (N-acetyl) transferase family member 7)
- ANKRD37 (ankyrin repeat domain 37)
- ZNF680 (zinc finger protein 680)
- FANCM (FA complementation group M)
- GLIPR1L1 (GLIPR1 like 1)
- ZNF726 (zinc finger protein 726)
- BRWD1 (bromodomain and WD repeat domain containing 1)
- MAK (male germ cell associated kinase)
- IGSF5 (immunoglobulin superfamily member 5)
- TAS2R31 (taste 2 receptor member 31)
- MTHFD2L (methylenetetrahydrofolate dehydrogenase (NADP+ dependent) 2 like)
- NHLRC2 (NHL repeat containing 2)
- TAS2R30 (taste 2 receptor member 30)
- ZNF891 (zinc finger protein 891)
- RALGAPA1 (Ral GTPase activating protein catalytic subunit alpha 1)
- HOOK3 (hook microtubule tethering protein 3)
- BRDT (bromodomain testis associated)
- RBM12B (RNA binding motif protein 12B)
- TAS2R46 (taste 2 receptor member 46)
- GDAP2 (ganglioside induced differentiation associated protein 2)
- SLC15A5 (solute carrier family 15 member 5)
- SLC25A16 (solute carrier family 25 member 16)
- OCLM
- TPTE (transmembrane phosphatase with tensin homology)
- DBI (diazepam binding inhibitor, acyl-CoA binding protein)
- ZNF681 (zinc finger protein 681)
- GABRR3 (gamma-aminobutyric acid type A receptor subunit rho3)
- ASIC5 (acid sensing ion channel subunit family member 5)
- NYAP2 (neuronal tyrosine-phosphorylated phosphoinositide-3-kinase adaptor 2)
- PXT1 (peroxisomal testis enriched protein 1)
- C6orf163 (chromosome 6 open reading frame 163)
- ZNF124 (zinc finger protein 124)
- ZNG1C (Zn regulated GTPase metalloprotein activator 1C)
- OR4A5 (olfactory receptor family 4 subfamily A member 5)
- NUDT8 (nudix hydrolase 8)
- CD200R1L (CD200 receptor 1 like)
- ZNG1F (Zn regulated GTPase metalloprotein activator 1F)
- CCSER1 (coiled-coil serine rich protein 1)
- DDX53 (DEAD-box helicase 53)
- TESK2 (testis associated actin remodelling kinase 2)
- ADAM20 (ADAM metallopeptidase domain 20)
- IQCM (IQ motif containing M)
- SPAM1 (sperm adhesion molecule 1)
- LCOR (ligand dependent nuclear receptor corepressor)
- SMS (spermine synthase)
- SLC25A17 (solute carrier family 25 member 17)
- LMAN1L (lectin, mannose binding 1 like)
- PPP4R2 (protein phosphatase 4 regulatory subunit 2)
- PHOSPHO2 (phosphatase, orphan 2)
- PBOV1 (prostate and breast cancer overexpressed 1)
- NLRP8 (NLR family pyrin domain containing 8)
- FAM47A (family with sequence similarity 47 member A)
- GRM6 (glutamate metabotropic receptor 6)
- TAMM41 (TAM41 mitochondrial translocator assembly and maintenance homolog)
- ZNF587B (zinc finger protein 587B)
- WDR74 (WD repeat domain 74)
- RO60 (Ro60, Y RNA binding protein)
- ZDHHC21 (zDHHC palmitoyltransferase 21)
- DHRS7 (dehydrogenase/reductase 7)
- TACR3 (tachykinin receptor 3)
- QSER1 (glutamine and serine rich 1)
- CXADR (CXADR cell adhesion molecule)
- ZNF717 (zinc finger protein 717)
- UTP20 (UTP20 small subunit processome component)

Gene set: LINC02050
